ubiquitin protein ligase activity (GO:0061630)
Drosophila melanogaster, FlyEnrichr library GO Molecular Function 2018

Set type: genes annotated to a Gene Ontology molecular function

Genes (78):
- APC10 (Anaphase Promoting Complex subunit 10)
- APC7 (Anaphase Promoting Complex subunit 7)
- ari-1 (ariadne 1)
- ari-2 (ariadne 2)
- brat (brain tumor)
- Cbl (Cbl proto-oncogene)
- Cdc16 (Cell division cycle 16)
- Cdc23 (Cell division cycle 23)
- Cdc27 (Cell division cycle 27)
- CG12362 (uncharacterized protein)
- CG12520 (uncharacterized protein)
- CG13344 (uncharacterized protein)
- CG15412 (uncharacterized protein)
- CG15814 (uncharacterized protein)
- CG18605 (uncharacterized protein)
- CG2218 (uncharacterized protein)
- CG2681 (uncharacterized protein)
- CG32369 (uncharacterized protein)
- CG33144 (uncharacterized protein)
- CG4238 (uncharacterized protein)
- CG44271 (uncharacterized protein)
- CG5003 (uncharacterized protein)
- CG6923 (uncharacterized protein)
- CG7694 (uncharacterized protein)
- CG7747 (uncharacterized protein)
- Cul1 (Cullin 1)
- Cul2 (Cullin 2)
- Cul3 (Cullin 3)
- Cul4 (Cullin 4)
- Cul5 (Cullin 5)
- Cul6 (Cullin 6)
- dgrn (degringolade)
- Diap1 (Death-associated inhibitor of apoptosis 1)
- Diap2 (Death-associated inhibitor of apoptosis 2)
- dx (deltex)
- eff (effete)
- fzr (fizzy-related)
- fzy (fizzy)
- gol (goliath)
- gzl (godzilla E3 ubiquitin protein ligase)
- Hakai (hakai)
- Hecw (Hecw ubiquitin protein ligase)
- Herc4 (HECT and RLD domain containing E3 ubiquitin ligase 4)
- HUWE1 (HECT, UBA and WWE domain containing E3 ubiquitin protein ligase 1)
- hyd (hyperplastic discs)
- ida (imaginal discs arrested)
- Iru (Iruka)
- lmgA (lemming A)
- Ltn1 (Listerin E3 ubiquitin protein ligase 1)
- LUBEL (Linear Ubiquitin E3 ligase)
- mib1 (mind bomb 1)
- mr (morula)
- msl-2 (male-specific lethal 2)
- Nedd4 (Nedd4)
- neur (neuralized)
- park (parkin)
- Pli (Pellino)
- POSH (Plenty of SH3s)
- Roc1a (Regulator of cullins 1a)
- Roc1b (Regulator of cullins 1b)
- Roc2 (Regulator of cullins 2)
- shtd (shattered)
- sina (seven in absentia)
- sinah (sina homologue)
- sip3 (septin interacting protein 3)
- Skp2 (S-phase kinase-associated protein 2)
- Slip1 (SLo interacting protein 1)
- Smurf (SMAD specific E3 ubiquitin protein ligase)
- STUB1 (STIP1 homology and U-box containing protein 1)
- Su(dx) (Suppressor of deltex)
- tn (thin)
- Topors (Topoisomerase I-interacting protein)
- Ube3a (Ubiquitin protein ligase E3A)
- Ube4A (Ubiquitination factor E4A)
- Ube4B (Ubiquitination factor E4B)
- Ubr1 (Ubr1 ubiquitin ligase)
- Ubr3 (Ubr3 ubiquitin ligase)
- wech (wech)
